178 min post first-cleavage Ce
Caenorhabditis elegans, WormBase development annotations

The time period encompassing the 178th minute post first cleavage at 20 Centigrade with respect to Sulston's lineage tree.

Identifier: WBls:0000289
Parent terms: is a occurrent; is a C. elegans life stage occurring during gastrulation; part of gastrulating embryo Ce

Genes expressed at this stage: WBPaper00040986 (105):
- sea-1 (T-box transcription factor 18)
- pros-1 (Homeobox protein prospero homolog 1)
- ZK185.1 (C2H2-type domain-containing protein;Coiled-coil domain-containing protein 52)
- end-1 (GATA-type domain-containing protein)
- tbx-35 (T-box transcription factor tbx-35)
- sdc-2 (Sex determination and dosage compensation protein sdc-2)
- ceh-27 (Homeobox domain-containing protein)
- elt-2 (Transcription factor elt-2)
- swsn-7 (ARID domain-containing protein;SWI/SNF chromatin remodeling complex subunit swsn-7)
- lin-1 (ETS domain-containing protein)
- B0310.2 (C2H2-type domain-containing protein;Putative zinc finger protein B0310.2)
- C25D7.10 (TPT domain-containing protein)
- alr-1 (Homeobox ARX homolog alr-1)
- lin-39 (Homeobox protein lin-39)
- tps-2 (Alpha,alpha-trehalose-phosphate synthase;Trehalose-6-phosphate phosphatase C-terminal domain-containing protein)
- pbrm-1 (Bromo domain-containing protein;HMG box domain-containing protein)
- cdc-5L (Cell division cycle 5-like protein)
- dpl-1 (Transcription factor dpl-1)
- lin-11 (Protein lin-11)
- tlp-1 (Zinc finger protein tlp-1)
- die-1 (C2H2-type domain-containing protein)
- tbx-38 (T-box protein 38)
- lin-32 (Protein lin-32)
- hlh-16 (BHLH domain-containing protein)
- tbx-8 (T-box transcription factor tbx-8)
- nhr-57 (Nuclear hormone receptor family member nhr-57)
- hlh-26 (Helix-loop-helix protein 26)
- ceh-6 (Homeobox protein ceh-6)
- ref-1 (Regulator of fusion ref-1)
- sdz-38 (C2H2-type domain-containing protein)
- ceh-43 (Homeobox domain-containing protein;Homeobox protein ceh-43)
- cwn-1 (Protein Wnt-1)
- sma-9 (Transcription factor sma-9)
- sup-37 (C2H2-type domain-containing protein)
- F21D5.9 (C2H2-type domain-containing protein)
- nhr-68 (NR LBD domain-containing protein;Nuclear hormone receptor family member nhr-68)
- nhr-69 (Nuclear hormone receptor family member nhr-69)
- isw-1 (Chromatin-remodeling complex ATPase chain isw-1)
- cep-1 (Transcription factor cep-1)
- lin-13 (Zinc finger protein lin-13)
- pes-1 (Forkhead box protein pes-1)
- attf-4 (AT hook-containing protein attf-4)
- myrf-2 (Myelin regulatory factor homolog 2, N-terminal)
- egl-27 (Egg-laying defective protein 27;GATA-type domain-containing protein)
- pgp-3 (Multidrug resistance protein pgp-3)
- pgp-2 (ABC-type xenobiotic transporter)
- pal-1 (Homeobox protein pal-1)
- F16B12.6 (DUF7747 domain-containing protein)
- hmg-1.2 (High mobility group protein 1.2)
- mel-28 (Protein mel-28)
- ceh-41 (Homeobox domain-containing protein)
- nfyb-1 (Nuclear transcription factor Y subunit nfyb-1)
- hlh-3 (Helix-loop-helix protein 3)
- tbx-9 (T-box transcription factor tbx-9)
- lir-2 (C2H2-type domain-containing protein)
- saeg-2 (Suppressor of activated egl-4 protein 2)
- cnd-1 (Neurogenic differentiation factor 1)
- hmg-11 (HMG)
- T22C8.3 (C2H2-type domain-containing protein)
- mml-1 (BHLH domain-containing protein;Protein WBSCR14 homolog)
- skr-8 (Skp1-related protein)
- eef-1A.1 (Elongation factor 1-alpha)
- nhr-171 (Nuclear receptor domain-containing protein)
- dhhc-10 (Palmitoyltransferase)
- sdz-28 (BTB domain-containing protein)
- lin-26 (Transcription factor lin-26)
- nhr-2 (Nuclear hormone receptor family member nhr-2)
- unc-130 (Forkhead box protein unc-130)
- madf-10 (MADF domain-containing protein)
- nhr-25 (Nuclear hormone receptor family member nhr-25)
- fkh-4 (Forkhead box protein fkh-4)
- nhr-49 (NR LBD domain-containing protein;Nuclear hormone receptor family member nhr-49)
- lsy-27 (Zinc finger protein lsy-27)
- hsp-3 (Heat shock 70 kDa protein C)
- attf-2 (AT hook Transcription Factor family)
- mep-1 (MOG interacting and ectopic P-granules protein 1)
- vab-7 (Homeobox protein vab-7)
- irx-1 (Putative iroquois-class homeodomain protein irx-1)
- gadr-1 (pseudo)
- his-72 (Histone H3.3 type 2)
- C50F7.5 (Basic proline-rich protein)
- glp-1 (glp-1/Notch intracellular domain)
- ceh-21 (Homeobox protein ceh-21)
- nhr-23 (Nuclear hormone receptor family member nhr-23)
- nob-1 (Homeobox protein nob-1)
- dsl-1 (Delta-like protein dsl-1)
- ref-2 (Zinc finger transcription factor ref-2)
- rbm-26 (C3H1-type domain-containing protein;RRM domain-containing protein)
- R144.3 (C2H2-type domain-containing protein)
- dpy-31 (Zinc metalloproteinase dpy-31)
- pax-3 (Paired box protein 3 homolog)
- elt-6 (Transcription factor elt-6)
- tbx-11 (Putative T-box protein 11)
- moe-3 (CCCH-type zinc finger protein moe-3)
- mab-5 (Homeobox protein mab-5)
- egl-5 (Homeobox protein egl-5)
- aptf-4 (Transcription factor aptf-4)
- mir-57 (ncRNA)
- eor-1 (C2H2-type domain-containing protein;Zinc finger protein)
- hnd-1 (Hand transcription factor 1)
- pha-4 (Defective pharyngeal development protein 4)
- hlh-1 (Myoblast determination protein 1 homolog)
- ceh-36 (Homeobox protein ceh-36)
- zip-9 (BZIP domain-containing protein)
- nhr-79 (Nuclear hormone receptor family member nhr-79;Nuclear receptor domain-containing protein)
